negative regulation of androgen receptor signaling pathway
Rattus norvegicus, Gene Ontology annotations

Any process that decreases the rate, frequency, or extent of the androgen receptor signaling pathway.

Identifier: GO:0060766
Synonyms: negative regulation of androgen receptor signalling pathway
Parent terms: is a negative regulation of intracellular steroid hormone receptor signaling pathway; is a regulation of androgen receptor signaling pathway
Regulates: negatively regulates androgen receptor signaling pathway
Aspect: biological process
Evidence codes: IEA electronic annotation; ISO sequence orthology; ISS sequence or structural similarity

Genes annotated directly (5):
- Esr2 (estrogen receptor 2): acts upstream of or within, ISO
- Pten (phosphatase and tensin homolog): acts upstream of or within, ISO
- Zbtb7a (zinc finger and BTB domain containing 7A): involved in, ISS; ISO
- Igf1 (insulin-like growth factor 1): acts upstream of or within, ISO
- Tcf21 (transcription factor 21): involved in, ISS; IEA; ISO

Genes annotated directly: involved in, IEA; ISO (7):
Dab2, Foxh1, Foxp1, Heyl, Ncor2, Nodal, Tcf7l2

Genes annotated directly: involved in, ISO (7):
Hdac1, Ncor1, Phb1, Pias2, Sfrp1, Sirt1, Smarca4
